VRN1 (AT3G18990) (part 1 of 2)
Arabidopsis thaliana, AGRIS AtRegNet

DAP-seq targets, PMID 27203113 (5205):
NRT1.5, AT5G28910, AT4G36230, AT2G34480, ELO3, KIS, ATG8B, AT2G45220, AT5G23870, AT5G06020, AT1G78410, AT1G30090, AT2G02061, CHX20, ACA8, AT1G51870, AT1G18760, FRS10, PDF1.5, AT1G50670, LNG2, AT4G35070, AT2G14843, ARG1, AT1G72870,
CHX26, AT5G25590, PUM24, MIR839, AT1G72210, AT3G50150, SDN1, AT3G42560, AT3G58570, SNF7.2, AT2G28770, MBP2, AT2G16790, AT5G65400, AT2G26695, AT5G59840, AT3G29190, PETC, AT3G14100, AT1G43720, AT2G46780, AT4G33080, AT1G52560, IRX9, AT4G07324,
AT1G56415, SDT, AT5G48500, PUM12, PUB9, SNG1, AT2G07155, AT3G42794, AT3G18450, TBL39, MAP65-8, AT4G06531, USPL1, AT2G22510, WHY3, AT2G14500, AT3G45253, AT5G56865, AT3G05440, AT2G15580, AT4G10865, SAUR9, AT1G28240, MIR169d, PSK6,
OVA4, AGD1, DAR2, AT2G27460, AT3G42713, AT5G35118, AT-HSFB2B, AT5G47610, ABCB28, AT1G11090, AT1G22140, AT2G06870, AT1G50760, AT4G12680, SGR5, ERL2, GA3OX1, AT5G03775, AT3G44410, RNS1, AT1G29810, XT1, AT4G26190, AT1G77765, AT4G19410,
AT3G33058, UBC6, AT2G03570, RBL7, AT1G75480, AT4G25719, MYB51, NPY5, DBP1, AT1G56660, AT5G49640, ATS3, WDL1, GH9C2, AT4G07460, AT1G54930, AT1G69790, AT1G08160, ADF2, AT2G09920, CDF2, AT3G41761, AT3G60850, AT1G48770, AT4G35985,
AT2G42190, AT5G59210, AT4G17850, VOZ1, AT3G45320, AT3G02480, AT2G19825, AT1G21670, AT4G31510, AT3G60950, SBT3.5, AT5G65170, AT1G50780, KUP10, AT5G33285, PGR5-LIKE A, AT5G54720, WOX2, PIP2E, AT2G05755, AT5G27140, AT2G16290, SCRL25, AT4G09100, AT3G58240,
AT2G41905, SWP, AT1G36510, ARF19, AT3G53010, AT4G08455, PAP12, AT1G17410, AT5G42635, YUC4, AT1G01500, AT5G35073, ABCA1, AT5G42170, AT5G07800, AP1, AT5G64880, AT2G31110, AT1G23910, AT1G56242, AT5G37480, PRL, IGMT5, AT5G40320, BCAT-1,
MMH-1, AT3G44950, AT1G02600, HS1, AT3G19080, AT5G56310, UBP1B, ML4, AT2G14440, HIPP25, AT4G35240, ATG8C, AT1G26762, RUS5, AT2G28970, AT2G41090, CYP86A7, AT4G20510, ZIP3, AT2G35170, PBL1, AT5G04680, AT3G11740, LON2, AT4G29100,
AT1G48990, AT3G05320, PYK10, AT4G37570, AT2G03080, WOX12, AT1G55770, AT2G38240, PRK, AT2G14370, AT1G19060, AT2G16690, FZR2, AT3G25870, AT3G30250, AT3G22690, AT4G08593, ANL2, TTL1, BLH2, GRF11, AT1G26730, AT2G23067, MIF3, AT1G67870,
SBE2.2, AT3G60270, AT5G45510, AT1G31319, TUB2, MAP70-1, AT2G26840, AATP1, AT5G35800, AT2G16860, NRB4, GPDHp, GSTU6, AT3G62160, AT1G02228, XTH20, AT5G57790, AT1G62480, AT1G65490, SAL2, PIE1, FT, AT5G22850, PUB22, AT1G06200,
AT1G57777, AT2G29995, AT1G66553, PCME, AT4G19829, AT4G22265, FBH4, NRAMP1, AT5G41605, AT5G38195, LCR7, AT5G37610, BAM1, AT1G65210, AT4G04000, AT1G01240, AT1G16940, AT1G51610, AT5G37950, AT3G24080, AT5G52030, AT2G17460, AT5G63680, PIP5K3, CLT3,
AT4G17080, CGLD27, AT1G32250, AT3G46410, AT5G63180, ENP, PLIM2b, AT2G05540, GL3, GSTU27, AT3G46370, ATX1, AT1G43040, BRM, AOC4, AT4G06680, AT4G32090, PHT1;4, AT5G45428, AT5G15280, AT3G29252, AT1G22350, AT1G17150, WCRKC1, NHX1,
AT4G32670, VTI13, DRP3A, PME2, AT2G38255, AT3G42160, COP8, SS3, ABCB15, AT1G22060, AT4G25740, AT3G61260, AT3G22810, AT5G03090, AGL83, SPA2, NdhT, UBQ10, AT1G05270, RAP2.4, GH9B7, FAB1C, AT2G13630, AT4G33890, PAH2,
AT5G25500, AT1G08340, LCR67, AAS, AT5G56368, AT1G13460, ADK1, AT2G19572, AT1G08110, AT1G55430, AT5G52800, AT3G42557, AT1G32650, AT1G58400, AT1G47783, NIP5;1, FAD2, AGL31, AT4G12950, AT1G34470, ARAC5, AT3G33055, AT1G65870, AT1G79420, AT5G26160,
AT4G13650, AT3G44760, CYP705A13, AT5G38820, RLP32, AT3G27450, AT1G53935, AGD4, AT4G06700, ESM1, AT5G32702, CP33, AT4G21903, AT4G37240, ACS6, AT1G50130, AT2G16018, AT1G33260, CHIL, AT4G26490, AT3G53550, AT3G27425, GAUT13, AT2G31140, AT3G28321,
GulLO2, AT5G36903, AT4G33840, ZIP10, LST8-2, AT3G44096, AT1G63220, TRI, G6PD5, AT1G68390, AT1G24148, AT1G36110, AT3G24513, AT3G45680, AT1G27565, GLC, AGP12, MIR830, AT3G60150, AT1G19490, NUDT11, VHA-A2, AT3G23175, LINC1, AT5G14840,
HB40, AT1G66260, AT4G00390, AT3G60210, MRN1, AT5G51010, AT5G50290, MYB305, CRK14, AT4G34770, CSLG3, AT4G08107, AOC1, AT4G14548, AT5G41630, AT1G47900, MIR397a, AT1G08440, GDPD4, RLP4, PRK3, AT1G36190, AT5G26020, AT3G63210, AT2G04510,
AT1G04290, PFA-DSP5, AT5G54040, AT2G37130, AT5G03668, SCPL12, XK-2, LRX2, AT1G25275, ZIP7, SYTD, PLT2, AT1G37275, AT4G18660, AT3G07640, AT3G28820, RAP2.7, DIN10, AT2G11235, AT5G14450, MOS11, PUB25, AT5G46080, FMO GS-OX3, AT3G10750,
SRG3, LCV3, AT5G24915, AT2G34123, AT5G18880, AT1G49330, PIP5K6, AT2G13460, NET3A, AT1G36630, AT5G46640, CYCD3;1, AT3G45256, AT4G08039, AT1G56220, AT4G13470, ROXY1, AT2G20100, AT1G72070, AT4G09649, XBAT31, AT2G28580, AT4G37022, AT3G28020, AVP1,
AT2G10285, AT1G48090, AT2G07590, AT2G25560, AT2G30850, PRF1, AT2G12470, TCP20, LCR5, ATL15, AT1G78910, AT1G65920, PIF3, AT2G05160, CPK28, AT4G13190, NAC090, AT5G03820, CSLC12, AT5G09490, U3B, STK, AT5G22170, RTV1, BASL,
AT3G43715, CAF1a, ABCG34, SNF4, CAD1, TFL2, MYB112, AT4G04165, GolS3, RP1, AT2G04170, AT4G07770, ARI15, MYB49, AT5G53770, XTH12, AT2G20613, AT1G49450, TIP1, PLP6, AT1G77580, AT3G15909, AT5G66658, AT2G11773, AT3G29639,
AT2G29020, AT2G12461, AT3G53965, FBH2, AT3G05410, AT5G65166, GBF1, AT2G09880, AT5G56380, AT5G14900, AT1G77093, MDHAR, MAPKKK6, APT4, AT5G22070, 5PTASE11, CYP707A1, AT5G50740, AT3G43540, AT1G58420, AT4G31330, ZIP5, SIM, COX15, WR3,
AT3G44325, AT3G16930, YAB2, AT4G37090, AT5G05180, AT3G02880, AT5G28642, AT5G24790, SKIP2, AT1G11320, CYP94B2, AT2G27228, AT4G00114, AT1G33940, AT1G60835, AT1G61667, AT1G05240, KNATM, AT3G17750, AT4G32915, AT1G77880, AT1G07200, EDA16, AT1G35430, AT5G61290,
AT2G18610, AT2G13865, AT1G09230, EDA9, AT3G24450, SPDS2, AT5G09755, AT5G03944, AT4G18900, ADL6, AT2G27375, ACR5, AT5G24890, AT2G07150, ATL4, AT5G40050, AT4G06493, AT1G43835, UMAMIT12, AT3G26140, RR21, AT3G51940, AT3G03100, AT3G49980, NIP4;1,
IPT2, AT1G60060, AT1G61270, AT1G55221, AT5G37900, AT5G01280, GATL6, AT4G07315, AT3G51250, ICL, AT2G27140, AT2G01031, FAR5, AT4G22770, AT5G57567, ALPHA DOX2, SUVR5, ABCC1, AT3G58590, AT4G33740, AT5G44730, ACD5, AT5G18260, MYB55, ADC2,
AT1G10140, AT2G35830, AT1G59740, AT4G06654, AT3G22050, NRT1:2, ArRABA1h, AT5G38010, SWEET1, IGMT4, ZAT11, AT1G78850, AT1G48590, AT1G25480, AT1G66210, ROT3, AT2G47500, CIPK19, AT1G35110, AT1G09486, AT3G47140, AT4G23493, AT4G03200, AT1G05805, HMG1,
AT5G27280, AT3G18500, NAT12, AT1G44820, AT1G20460, AT5G38440, AT4G37190, AT1G36310, AT1G27000, AT1G70860, AT5G01890, AT4G39235, AT5G54531, AT3G20365, AT3G28810, AT1G03610, AT4G23590, AT1G55760, CAX5, AT3G23880, AT3G66652, GALT1, ATNTH1, NIK1, AT2G16990,
CFM2, AT1G45150, AT1G67148, AT1G42140, AT1G80690, AT3G29410, AT5G67000, GRF8, AT1G64050, AT1G42570, CB5-C, CYP87A2, RHA3A, AT2G18070, AT4G34950, CYP702A1, LARP6c, AT2G04622, ERD2, AT1G31210, AT2G16405, NRPD1A, AT5G34851, AT2G44090, AT5G06790,
AT1G70020, ATTPPA, ABCI13, AT1G05291, AT5G43870, AT5G53800, bZIP2, CYCB1;1, AT1G73620, AT2G37440, RHA1, AT2G19710, VND7, MTO1, MED21, AT5G49280, AT2G43580, ARR3, AT3G10760, PSAN, NDP1, AT3G53980, AT2G19160, AT1G54450, MC8,
AT5G06490, AT5G23908, ERF3, GLT1, AT2G14070, AT1G21730, AT2G04930, AT4G32440, PIN1, SMZ, AT4G12382, AT3G30825, AT5G09975, AT5G37980, NUDX15, AT4G37880, AT4G06660, AT5G15420, AT5G66440, LURE1.3, AT3G49190, FBR12, SCL5, LCR50, AT3G30520,
AT1G12630, P1R1, AT2G20080, AT4G32480, AT2G23650, MIR166a, AT1G66480, KUOX1, KAI2, AT2G10710, RGF8, EXO70H5, AT5G44150, AT3G58670, AT5G52840, AT4G33770, AT5G11370, AT1G08800, AT2G43490, AT3G42646, AT1G63920, ACP2, MLO5, AT4G10230, SEC14,
CLE43, AT4G10630, AT5G37270, PERK15, AT1G05650, AT5G09462, AT1G30030, AT4G06632, AT2G45460, AT5G41400, AT4G00200, AT5G46645, AT3G03826, AT5G16567, ICK5, AT2G23680, AT2G25312, KT1, AT1G43030, KAT3, AT3G55665, CAO, ZAT, AT3G03700, AT4G39420,
AT2G41440, AT1G62410, ATE1, CYP71A14, AT5G35530, AT2G30660, AT5G52065, APRL4, AT2G10614, AT3G28830, RH36, AT5G51000, AT5G65000, AT4G07334, AT1G26350, PAR1, AGP5, AT3G28923, AT2G46600, RABA4C, AT5G27870, CYP71B6, AT3G08650, KAS III, AT1G63835,
ATRPAC42, TRM21, CYCA2;1, QWRF6, AGD13, AT1G69890, AT3G42436, IRE1-1, AT1G58390, AT2G37980, AT4G01530, AT1G67510, AT2G14830, GSL1, AT5G32404, ERF4, AT1G51270, AT3G31355, AT1G75900, AT5G02730, MYB7, AT3G09100, AT3G13480, AT4G38900, SEF,
CVP2, AT3G49300, AT1G16760, CYP707A2, AT4G09170, AT3G11250, AT2G47660, AT3G31720, AT4G36460, AT5G23550, ORP4A, AT2G34185, AT2G38070, AT3G05170, NAC038, AT2G38920, AT5G54830, AT1G72460, RTFL8, AT5G21080, AT3G48480, AT3G18952, AT5G41761, RSH3, GDU6,
RABA2c, AT5G46600, UXS3, AT3G49770, AT5G61490, SHN2, AT1G67050, AT2G20060, LBD33, FH6, AT1G14580, AT1G64210, AT4G08072, SLAH3, PUM15, TRM19, FLC, MIR426, HAT1, AT3G02315, CLE20, GRIK2, AT1G80870, AT3G50610, ERF9,
AT3G22970, MLP423, AT5G28040, HDG3, AT5G36990, SWEET9, AT5G52055, AT4G32870, SFR6, AT4G08850, AT5G51250, AT3G33069, PDE337, AT3G05905, AT1G59453, PDIL5-3, SHM4, MIR869, AT5G07675, AT4G32030, AT4G08460, AT1G22430, GATA7, AT1G36680, AT5G57150,
AT4G34400, TRM25, CYP96A1, RABG3A, AT5G11560, AT1G51300, NRT1.1, RALFL30, BCAT4, AT4G37830, NRPB4, AT3G59455, AT5G09463, JAL22, AT1G43680, AT3G48205, AT3G24517, NAT8, AT5G28500, AT3G03430, AT1G50020, AT2G18770, AT4G17800, SEH, PFD1,
FATB, AT3G24465, CYP82C3, AT5G40000, AT3G43580, PCAP1, MSRB1, AT5G22090, ARFB1A, AT5G38096, AT1G34740, AT4G13445, AT1G35760, SUVH4, AT5G41401, AT5G65340, AT2G07600, UGT72E2, RAC3, AT4G08520, FUT4, OPS, SIGC, SCRL15, AT5G42740,
AT5G24870, HP6, AT4G11040, AT3G18720, CHX16, AT1G53820, APY2, UMAMIT16-psi, HMGS, AT5G53850, HD2C, LEA7, AT5G43120, AT3G32164, AT1G31730, CKB3, AT1G66930, AT2G14793, MLP-300B, ABCA6, AT3G22980, ABIL3, AT5G26731, AT2G22120, AT2G46620,
AT1G43310, AT5G47940, AT3G44160, PEL3, AT1G15680, ATPMEPCRB, PP2-A11, AT5G42250, AT1G18910, scpl33, AT3G11810, AT3G45810, IQD26, AT1G68845, AT1G21260, UGP1, GulLO6, AT1G43330, ALA3, AT5G54020, ORA59, UBP1A, AT2G37362, GATA5, AT2G38510,
UBP14, RBP47B, EBF1, AT2G25800, AT5G17720, LACS3, AT5G46930, PAP1, ATS1, AT5G55550, AGL66, AT2G27410, scpl10, AT3G27835, WRKY57, AT5G56260, BR6OX2, AT1G61620, ZIM, PUB17, AT5G46890, BGAL11, WRKY51, GPAT6, AT5G09345,
AT2G28490, AT1G28620, AT2G13900, AT5G35796, AT2G27130, AT3G44190, AT2G18740, AT2G41380, AT1G27040, QRT1, AT5G07310, GT72B1, AT1G67105, AT2G05935, AT1G49420, AT5G05450, RABG3B, SRF7, AT3G27590, AT2G04925, KCO2, AT2G12557, AT4G16141, AT5G65575, AT3G29510,
LIG1, AT3G33084, AT1G72200, AT2G42990, MYB97, AT3G06770, AT2G14760, ARI10, AT1G52100, AT2G44940, AT5G51400, AT2G40510, LBD8, AT1G06149, UBP21, AT4G36820, NAC070, AT4G08570, AT1G33950, KNAT1, AT5G35180, AT2G11100, AT1G68360, LTP12, LEC2,
NOXY38, AT3G42860, DR4, AT1G61420, VGDH1, AT1G18010, AXR1, AT2G26160, AT4G23370, CXE5, AT2G05970, AT1G09995, AT4G13400, AT1G35255, AT2G28680, FOLB1, AT1G57710, GYRB3, AT3G43090, UPS5, AT1G30020, AT5G16870, AT5G38540, XTH31, AT5G44565,
AT3G06019, AT1G75550, AT1G43630, SADHU1-2, RBCS3B, AT5G15430, AK-LYS1, CYCA2;4, AT5G24430, AT3G20362, BGLU46, GATA4, AT3G05755, SUP, AT4G11560, AT4G03590, AT1G72240, AT2G05330, AT1G36580, AT1G14600, HA8, AT1G42300, AT1G56630, AT3G62499, AT3G18280,
YY1, XPB1, AT2G47550, AT5G54930, PER64, DRP4B, GolS2, CYP71A18, CLE7, AT5G39530, DEG3, AT5G17570, UBL5, AT4G05510, AT3G32130, AT1G14770, Phox4, AT5G24830, EFS, IAA1, ABCG25, AT4G04150, AT3G12640, AT3G29050, VFB2,
KAT1, AT1G10120, AT3G29798, AT5G18340, AT3G17340, AT3G12977, PEPKR1, AT3G29180, AT2G41920, AT4G16790, AT1G47790, AT4G27790, AT5G07225, AT3G14560, AT3G24068, AT1G66060, HMGB6, OPR3, AT5G01090, CAX2, AT2G12405, AT5G34855, AT3G20015, AT2G27770, AT5G34880,
AT3G29615, AT2G21420, AT5G38020, AT5G28237, AT3G25590, ACO1, AT1G19086, SQE2, ATMAP4K ALPHA1, AT3G53850, AT1G62520, KCS10, AT3G49520, AT1G35210, MAKR1, RAPTOR2, AT2G23142, AT5G52820, MKP1, AT4G04290, SSR16, AT5G41900, HERK2, AT4G13330, AT3G31909,
AT1G51900, AT5G24220, MYB108, CYP706A3, AT1G06090, AT4G23500, PYL1, CDS1, AT1G69150, AT4G32420, SIP1A, AT2G28200, AT5G53205, AT4G10480, HB30, GID1C, CNGC14, emb1138, AT5G38383, TLP2, ASE1, EDA12, FP6, AAE16, PMT6,
TL29, AT5G04160, AT4G08490, AT3G44798, AT1G60150, AT3G60090, AT2G16385, WRKY13, AT1G78460, AT2G06760, AT4G04750, BBX26, RABG3d, AT5G44850, AT1G20280, AT4G08960, AT3G44757, IM, AT2G06845, AT1G11765, AT4G00960, AT5G48050, AT2G44798, AT1G10640, AT5G67488,
DFL1, CPUORF47, AT3G56600, ATGA2OX3, SADHU6-1, AT3G26850, CPSF100, AT4G12405, CYC1BAT, AT1G48040, RBOH F, BMY2, AT5G61345, AT4G10450, AT3G21970, AP2, AT1G42525, AT1G64380, AT3G25400, AT2G23060, AT1G47970, ERL1, RR13, AT5G36228, AT1G52618,
AT3G55670, QWRF8, PAB1, AT5G37476, PMSR1, FLP1, AT1G33330, AT1G61830, IQD14, AT1G11175, AT1G56612, AT1G47317, DES1, AT5G55690, AT2G47310, NAC076, AT2G04625, AT1G49050, AT3G61111, GATL7, AT5G16280, AT5G59770, CPK4, CCR1, UMAMIT38,
BCCP2, EDA6, AT4G33940, AT5G62820, FNR1, PGRL1B, GA2OX4, LHCB2.2, MYB3R-4, AT3G25577, PAR2, LYK4, AT5G61520, EMB3103, BEE1, TOPP8, AT5G20670, HAT9, AT3G15490, AT1G42924, SHB1, SECA2, AT3G44035, AT3G21985, AT1G11160,
CIA2, AT3G29525, AT1G67720, AT2G35790, AT1G08900, AT1G57835, AT1G54200, MYB62, FBA4, AT2G28080, AT3G44030, WRKY3, AT1G22330, HSL2, SEU, AT1G78995, AT3G59300, AT3G32445, AT2G24330, AT2G23790, AT1G79245, AT2G14770, AT2G13000, AT1G61920, AT2G10320,
AT2G24615, SR1, AT5G45910, ILL6, AT1G79470, AT2G06140, AT4G07803, AT5G58820, AT1G54730, VCL1, AT5G64250, AIM1, ESC, AT5G41780, AT4G34960, UMAMIT14, AT5G26670, BGLU27, CYCA3;4, AT5G25045, AT5G45230, AT2G31240, AT4G19095, VDAC3, AT4G31190,
AT1G65510, AT3G44610, AT5G36290, AT2G40120, SRS7, AT5G44220, AT1G06060, AT5G33260, LBD18, MIR858a, CYCD2;1, AT4G09770, AT1G51810, FBS1, AT2G44410, SUFE2, AT1G70430, AT5G67340, AT5G38920, AT4G09830, YSL8, AT5G46660, AT1G45832, RTFL18, AT2G01100,
AT1G12000, AT5G42620, AT2G42700, AT1G25422, AT3G45460, NTMC2T4, BGAL15, AT3G52700, LURE1.2, AT3G50808, AT1G09026, AT3G21965, AT4G09190, MAC3B, AT5G61330, NUDT18, AT4G13530, DUF6, AT1G56605, AT2G06860, AT1G76380, AT1G18930, AT4G25250, AT3G46600, AT4G31520,
AT1G76590, AT4G10650, AT2G22122, AT5G06270, AT1G47390, AT1G18740, AT3G12620, MCM9, AT3G60110, RAP2.9, AT5G48200, AT5G62720, AT1G78170, ML1, TAF5, PER4, AT1G06700, AT1G61255, TT5, LIF2, PP2A, AT2G26790, ALDH3H1, AT3G61900, ATE2,
AT5G43065, CAT3, KNAT2, AT4G25435, WAG2, AT1G28591, PDIL1-6, AT5G50450, MYB59, RLP21, EMF1, COL5, AT5G18550, SQD2, HAP8, AT4G05145, AT1G79970, AT3G47130, MEE9, AT3G52800, AT3G05525, AT3G50570, MUR4, AT3G05220, AT2G45230,
AT5G53790, G18E, AT2G18810, AT5G25360, AT4G31020, AT5G17950, AT3G23540, STP1, MIR393b, AT5G19030, BBX18, AT3G18760, SULTR1;2, AT1G54050, AT1G51355, TCP16, RSL1, AT3G56880, AT3G54150, AT5G43745, AT1G35780, AT5G10350, AT2G20170, NST1, AT5G64600,
AT5G28468, AT3G60040, TIM17-2, PIP2;5, AT3G49480, AT3G04550, AT2G16270, CYP710A2, AZG2, CIPK22, NAC019, TCP14, AT1G18720, AT3G23310, AT4G02325, AT5G62350, CMT3, AT5G06180, DVL21, JKD, AT5G45410, AT3G12012, AT3G42320, AT1G47570, AT3G07870,
AT2G09994, BRL2, AT2G13430, AT3G24120, AT5G05840, AT4G08868, RD21A, LOX1, AT2G34150, CDPMEK, AT1G12070, AT4G05150, RSL2, AT5G66830, AT1G03920, AT1G15385, AT4G16150, AT1G47280, AT5G64690, AT4G36010, SMC6A, AT4G00651, AT5G28235, AT5G46910, FAF4,
AT3G18560, AT3G51120, PANK2, ERF8, DMS11, AT4G01280, AT2G23160, HSI2, AT1G66540, JAZ6, GPX6, AT5G60553, AT1G29060, SYP72, AT2G11790, AT5G05282, AT2G36690, GH9B8, AT4G34790, AT1G24388, AT2G01023, AT5G26286, AT4G32950, AT2G23900, AT2G12408,
AT5G49850, AT1G16510, MYB31, AT5G07315, AT4G35295, iqd2, PRP3, AT2G05590, J11, AT4G39760, RR19, PR1, D6PKL2, AT3G29075, GATA6, AT3G43850, TEL1, AT5G47060, AT1G51440, AT3G45093, AT1G05290, RFR1, AT5G57700, ASG3, CMPG1,
AT3G43740, AT1G37120, AT5G07040, MAPKKK18, SHI, AT1G11170, KIN1, AT3G44070, RTNLB13, GAE6, EMB2761, AT5G50130, VLN4, RBL3, AT4G19930, AT1G38416, AT2G21570, AT5G32215, AT3G04950, AT5G35160, SADHU5-1, SOS3, AT1G63470, AT1G67570, AT3G22720,
AT3G45252, AT1G18470, JAZ10, AT3G33080, AT5G26260, AT3G50210, PBS3, BBX21, AT3G07270, AT1G20400, AT2G15270, ACLA-2, AT3G07840, AT5G53230, AT5G35069, AT1G05430, DHNAT2, UMAMIT11, EMB2771, HB23, AT5G28523, AT4G27020, AT2G22820, MLP34, AT1G80170,
CSLB02, MIR417, AT5G07410, AT5G40700, EMB1075, AT5G42510, AT2G06025, AT2G19120, FAH1, AT3G02010, CYP96A15, AT2G04020, UNE4, AT1G64385, MYB20, AT2G16340, AT5G48515, WSIP2, BME3, AT3G50940, AT1G35510, AT4G30600, AT5G47818, AT3G61980, AT5G05190,
SAY1, RHS6, DIC3, MIR842, AT1G63410, HTA8, SOB5, AT5G35605, EMB1467, U49.1, ATMIN7, AT4G20725, SADHU3-1, LPPepsilon1, MEE3, SIB1, AT1G70380, AT1G06690, AT1G63720, NPG1, AT3G29130, PHO1, AT2G41470, KNAT3, TINY2,
CMPG2, HB-1, ATCTH, AT3G27040, bZIP58, CYP710A3, AT3G13780, AT5G50760, AT3G01060, PHYB, AT2G37800, KCR2, AT3G31400, AT1G77855, AT2G15318, ESE2, AT2G31335, SP1L5, HXK3, AT2G35480, AT5G06685, AT5G07820, CIPK17, AT3G07820, ABCI8,
AT4G12930, AT4G03811, G3Pp5, AT2G27505, AT5G49580, AT2G14510, AT2G11190, PRIN2, AT1G14590, NTH2, AT1G36622, AT2G06940, BNQ3, AT5G38780, AT4G36195, WIP4, AT3G30405, AT5G51680, BSL3, AT3G43315, AT5G52650, AT2G22620, CIPK5, AT4G05523, AGL12,
AT1G51820, AT4G15270, AT3G43750, AT1G51970, AT4G36268, ERF15, AT5G23250, AT5G20950, AT3G44440, AT2G36940, AT3G49340, AT3G29640, AT3G47610, MYB87, MLP168, UGT84A3, AT5G52480, AT4G37620, GLR3.3, OTLD1, NAS4, AT5G59000, UGT73C1, AT3G43402, AS2,
AT4G07706, AT4G10370, AT2G38610, AT5G41380, COR15A, AT1G12672, GA20OX1, AT3G43880, AT5G28720, SADHU9-1, AT2G26940, AT2G41820, ECT10, AT1G47765, GTB1, ATCSLA09, AT5G58950, AT5G01860, PP2AA2, AT2G19090, PRP2, UMAMIT30, AT2G12407, ELF4-L3, AT3G44940,
AT5G02910, AT2G25760, AT2G17680, LCR17, MIR845a, AT5G37010, AT5G62280, AT1G35220, CRF1, GLYI8, SOB3, AT5G08430, IBR10, AT2G28960, AT5G39590, AT2G32295, RCD1, AT3G18600, AT4G26288, SCRL17, FLS3, AT1G34330, LAG1, AT3G47965, LBD11,
SIP1, DAR4, FC2, AT3G27410, MGT5, AT1G48912, RPM1, AT1G68490, CRLK1, AT1G67340, AT5G40340, AT5G15680, AT2G26050, THI1, AT1G20640, PUP19, AT5G46060, AT1G51000, AT4G36640, AT1G70960, BGAL5, AT3G48640, PHT1;6, SRS5, ATG8D,
CRK10, AT4G00753, PG2, FMO, VRN1, AT1G30820, AT4G19160, CUL4, AT3G47830, ABCF1, ROC1, VIM3, AT3G44006, AT2G03930, AT3G10080, AT2G18910, AT1G41855, MIR169a, AT1G09310, AT5G17180, FEI1, SWEET3, AT4G06635, AT3G14431, AT5G39870,
AT3G16840, TMO6, TOPP5, GEK1, AT1G05040, AT1G33890, AT3G27350, AT1G60010, KUP6, XDH1, AT4G08078, AT2G11670, AT2G25510, AT3G22180, GTR2, hemb2, AT5G38790, TBL35, emb1379, AT3G28590, AT1G43980, AT1G02650, AT1G54280, AT1G80530, CPR1,
CAM5, AT4G23760, PHYC, RCI3, KRP2, EMB3105, SCRL16, IPT1, AT5G06930, SUC1, FMO GS-OX4, AT5G21940, MTR4, ENT7, AT3G44091, AT4G26255, PUM8, NHX4, AT3G10310, PTL, MIR171c, AT5G44065, AT1G68350, AT3G04020, AT5G14880,
ETC2, NUC, AT1G35150, AT3G15534, AT4G11350, AT5G51590, AT5G49700, NUA, AT1G60095, MET18, AT2G40990, AT1G13635, AT2G37950, AT3G23145, AT1G48460, AT2G20620, AIR3, AT5G26220, SCAMP4, AT3G04300, AT3G29800, AT5G51890, CIPK1, PFK7, TGG2,
AT4G17670, AT3G57120, AT5G60190, AT2G15160, AT2G46662, CSN5B, AT5G35720, SCRL11, GR-RBP6, WRKY38, AT3G32047, ATCES1, AT5G52680, ABO3, AT3G30170, AT4G31290, AT4G21366, AT3G43522, AT3G01250, AT3G14380, AT2G28790, AT1G22490, AT1G70200, ABCG3, CYSD2,
AT1G11670, emb1027, AT5G35525, ALD1, AT5G60460, TBL16, ACX1, AT3G49800, AT5G35753, CCD8, EMB1444, AT1G30740, AT2G35658, AT1G02210, PTR2, AT4G14920, HVA22K, AT1G04900, AT2G10602, AT2G24560, AT2G27700, AT1G34440, AT3G06410, AT1G63205, AT2G29510,
AT5G38570, AT3G30839, RALFL29, AT4G37080, FRB1, AT2G03958, ST4B, MAX2, MIR390b, AT5G54400, AT5G52901, AT4G32020, AT5G23280, SGA2, ACS2, AT2G29260, PEN3, AT5G48510, AT5G25415, DUF9, MYB43, PIT1, ALDH2C4, AT2G47570, TED4,
AT1G76480, AT2G01610, AT1G20300, AT4G12917, PI, AT2G15380, CRC, PUP4, SAMTL, AT3G03940, ATL5, LYM2, AT4G38932, AT1G60820, AT5G41890, AT5G46550, AT4G12370, sks9, AT3G01085, AT1G23990, AT3G30680, AT2G18162, AT3G25160, AT1G23650, AT1G67626,
AT4G36700, DMT2, AT4G39860, AT3G44020, AT5G43800, VEL3, AST91, SMT1, NLA, FAR1, AT2G02520, AT1G13360, AT3G04600, PR-1-LIKE, AT5G01849, AT4G25930, AT1G23120, AT4G15000, AT2G21230, CKS1, AT4G29780, ACS8, AT2G41410, AT4G05475, PGA4,
AT3G44220, TT2, AT2G30270, AT1G22190, AT5G01390, AT4G09644, AT1G36441, AT5G42860, SPL4, AT5G51510, CPK32, KIPK, HLS1, CYP708A2, ECA3, AT5G06010, CAK4, PEL1, BAS1, AT1G66090, AT5G34847, AT2G01034, AT2G14420, AT5G28880, RR5,
AT3G28918, MYB102, AT5G43740, RBP-DR1, AT1G51830, AT1G77840, AAC2, UBP19, VLN2, AT5G01460, AT1G65220, AT1G70220, ROD1, AGL8, AT5G38930, AT3G48745, ERD3, AT2G15750, AT1G62420, AT5G20810, AT2G32788, RTFL21, UNE12, AT3G51750, ARI5,
AT4G08720, NRPC1, PHT1;1, AT5G47950, NAC074, AT1G57860, AT1G44542, SEX1, GLP6, WAK3, AT5G06610, PSAH-1, AT1G47410, IAA30, AT5G61530, AT1G13200, AT3G03620, SRS2, WRKY61, AT2G38300, CYP71B30P, MYB39, BZIP60, AT3G54450, AT2G05830,
AT4G02830, CSLC6, TIR, AT3G48660, AT3G26530, AT3G12010, AT5G63941, AT4G18570, SSP, MEE27, AT5G39493, AHL22, AMSH1, AT2G14840, GA2OX6, AL6, MDH, ASB1, SIG4, CKX5, AT2G02515, PSBY, AR791, TOM3, AT4G00420,
AT2G40116, AT1G19230, AT3G16700, VPS24.1, AT4G04460, AT4G32378, AGL58, ZF14, AT5G43100, COR47, AT5G25970, AT4G11876, SWEET2, AT1G43245, SBT4.12, AT3G27510, MYB70, MIR164c, AT5G48740, UBP5, AT4G03040, UBC25, TRM22, AT3G50730, AT5G51790,
QS, EXT3, STM, AT1G61320, AT1G65481, AT5G37250, AT4G20210, AT3G21945, LOH2, SIP3, ABF3, XRI1, AT4G07950, SEC6, AT5G14105, KRP6, AT5G32228, LAX2, AT1G48340, AT5G39560, AT1G29640, HAT22, AT5G28491, AT3G11165, AT5G49555,
scpl22, AT1G51790, AT2G10253, AT4G05370, AT3G04920, AT2G05786, AT1G67623, AT5G28400, CNI1, AT2G24791, AT5G50175, CKL6, SWEET4, AT2G19180, AT5G20736, HCA2, SUVR1, RLK1, AT1G10690, AT5G06630, SCL8, AT4G01650, AT5G38460, AT3G23600, THO2,
TT10, PAC1, CNGC3, AT4G05170, AT5G45180, MAKR4, WRKY23, ACDO1, AT5G55893, AT3G43826, AT4G36791, Tic20-IV, SHM2, AT1G35250, AT4G27290, AT2G39980, ST4A, ARI2, AT1G73820, ELIP2, AT3G03852, AT4G34780, AT1G36740, AT4G02320, STY2,
AT4G13285, AGL29, AT2G27950, AT4G20150, SRS4, LACS1, AT2G23230, AT4G22250, AT5G02550, BGLU31, CRY1, ATM1, GTE7, AT2G10460, AT3G53490, AT1G19840, NEK6, AT1G21340, AT3G42050, CYCD3;3, MPS1, HB51, AT3G56360, AT3G09540, SDG29,
TMKL1, AT3G49790, PPa4, AT4G32105, AT1G36730, MGP, NAC094, TPS1, UREF, PDF1.2c, AT1G27490, AT2G05220, AT4G38520, AT5G50361, ECHIA, AT1G69580, AT3G30790, MYB10, AT1G62320, AT5G29624, AT5G39380, AT2G09960, B73, AT5G23700, AT5G22590,
AT5G46915, AT3G22560, ATHM2, AT3G44780, AT4G09060, AT2G21090, AAPT2, IQD29, IDD11, FOLB3, AT5G27490, AT2G25120, YUC6, NOP56, AT2G29790, AT2G39640, NCED5, PAP11, AT1G70470, AT3G28140, AT5G65925, AT5G22555, CYCD5;1, COPT4, AT2G36810,
PP2A-2, AT1G34042, AT1G77750, AT3G18770, AT4G11175, AT1G06475, AT1G65875, AT1G60160, CYCJ18, CRR1, AT1G18700, IP5PII, AT3G14480, AT2G47150, DA1, AT4G01671, AT5G25310, AZG1, AT3G22160, AT4G11845, AT5G48630, AT2G26210, AT2G14090, RGXT1, PG1,
AT2G32315, AT1G24212, MIR171b, AT3G42445, AT3G44800, RHD6, AT1G77700, AT3G29420, AT5G41310, ERF-1, ESL1, AT2G32020, AT3G60790, AT1G77810, AT4G23110, GLE1, AT1G09980, AT1G32880, AFP3, AT5G37890, ELF5A-1, UNE2, AT5G35575, AT5G49780, AT4G22360,
SGP2, AT2G38410, AT2G25330, AT2G20818, AT3G59290, AT1G51350, AT4G14740, TRM17, AT1G68710, AT5G37930, EMB2296, AT1G22100, AT3G43870, RHS14, AT1G31300, AT5G56100, NOGC1, THI2.2, AT4G32630, AT2G12325, 4CL1, AT2G01050, AT3G06125, ZW2, AT1G72510,
AT3G01490, TAG1, NF-YC6, AT3G07760, EIF4E, AT4G06630, CKI1, AT2G11983, CST, AT3G06660, AT4G33930, ERD6, CYCA3;2, IQD13, AT1G48290, LBD29, AT4G08610, AT5G38710, HB-2, ATR, MYB53, AT1G32920, MIR173, CZF1, ATCHX7,
SCPL9, AT4G12990, AT5G18403, AT3G30300, PUB38, AIR9, RIP2, GRF13, RALFL13, CuAO1, AT1G50080, AT5G65240, cICDH, ICK3, GATA1, AT3G07830, AT5G28280, AT1G75295, AT5G03660, AT4G18720, ORP1C, AT1G02410, AT4G22485, AT5G38370, AT4G31650,
AT2G10430, AT2G10405, AT2G29800, AT5G35860, AT2G13180, AT4G21920, PEX19-1, AHG1, MIR169c, MYB95, AT4G04293, LTL1, AT2G02050, RTFL2, CRK36, AT2G01840, RWP1, PFK1, AT3G25795, AT3G23633, AT4G29090, AT5G34871, ENDO3, BRI1, AT1G32430,
HB-7, AT4G14743, PRE5, LCR46, AT3G61170, AT3G33103, AT1G13370, AT5G36900, FRU, MYB90, BGLU6, PTAC7, AT1G72160, AT5G49320, AT3G32060, JLO, AT3G44428, RALFL20, CRF3, AT1G70770, AT4G17900, RAB18, AT4G18850, AT1G17680, AT5G34849,
AT4G04408, AT5G45190, AT2G25790, NSF, AT2G34730, AT4G25940, ckl7, AT2G19806, AT1G42130, AT3G59850, AT1G67660, EXT6, AT2G28010, AT1G36640, AT1G58025, APRR4, ECT2, AT5G42092, TPR2, AT5G33300, AT3G25727, AT2G25920, AT2G07180, AT5G63220, RTFL12,
SKU5, AT1G58020, AT3G16510, AT4G28000, AT5G49250, ORP1D, HAP13, SK 11, MPK6, AT2G04865, AT1G25300, GRP2, AT5G03750, AT4G29360, STN7, AT5G32400, AT5G46000, WPP1, AT1G60890, AT1G67950, AT3G29618, AT3G59150, AT2G31850, AT2G04750, LSH3,
AT2G16110, AT2G03470, AT3G22436, AT1G48660, AT3G02270, SESA3, AT2G36540, AT5G48020, AT1G28395, SCAB1, AT4G16770, AT1G13609, AT2G26190, AT2G44250, GLR2.6, RSH1, FUC1, CK1, AT5G23665, SCL13, PDF1.3, AT5G61720, AT3G29110, AT2G18140, AAR3
